ARID5A (AT-rich interaction domain 5A)
Homo sapiens, ChEA3 tissue library, hematopoietic

Content: genes co-expressed with the factor in samples of this tissue

Co-expressed genes (300):
PIM3, FOSL2, TBC1D10C, CSRNP1, CSNK1D, FTH1P22, CYTH1, THEMIS2, HLA-B, FBRS, HLA-E, JUND, PLEKHM2, ZAP70, FMNL1, SASH3, CD7, LIMD2, MEF2D, BTG1, RNF166, ADAM8, PIK3IP1, ZC3H12A, OR13A1,
GDI1, PER1, HLA-C, JUNB, PPP1R15A, H1-10, HLA-A, ANAPC2, ZFP36, ARL8A, MIDN, EHD1, MAPK8IP3, MAFK, LAPTM5, CTB-60B18.17, ARHGAP45, KLF13, BCL3, PFKFB3, IER2, CD247, MAPK7, CIC, RALGDS,
IL10RA, SF1, ADGRE5, RAPGEF1, PELI1, GADD45B, RTP5, PDCD1, PTPRCAP, MTCH1, FGD3, TNFAIP3, TMEM259, CCND3P1, DUSP8, MAPKAPK2, CRY1, HMGB3P32, RELT, FZR1, RARA, EZR, CCL3, TRBJ1-6, GNA15,
GRK2, MAN2C1, BRD2, VPS51, REXO1, MKNK2, WNT1, PPAN-P2RY11, IL2RB, METRNL, ELF4, CORO1A, PVRIG, TSC22D3, CLASRP, TCIRG1, KLF6, ADORA2A, CYTH4, UBALD1, UBALD2, PLEKHO2, BRD1, WDR48, SPATA2L,
RELB, ARHGAP4, KDM6B, CAND2, ABHD17A, CHPF2, OR5F2P, SUN2, LSP1, CH507-42P11.8, TRBJ1-4, TP53I13, HNRNPL, EWSR1, FBXW5, UBC, DCAF15, PNPLA2, SBNO2, SPIDR, TRGV5P, ZNF597, NFKB2, RPL23AP10, RNF186,
NFKBIA, TRABD, ARHGEF1, PHF1, MYO15B, PBXIP1, RP11-753E22.3, DGKD, MMP23A, RELA, OR7D4, CBX4, XCL1, NPEPL1, DYNLT2, TRAF4, RASSF5, RHOT2, AC017079.3, EFHD2, WDR45B, CORO7, RPS4XP1, CDKN2D, HHEX,
C2orf69P4, LRCH4, ANO9, GZMM, PLEKHF1, PPP1R16B, WFDC9, PARP12, MXD4, CCND3, IRF1, RIN3, ACTR6P1, PPP1R18, GAL3ST2, CIRBP, SBF1, GABARAPL1, KRT36, ACAP1, LENG8, LMF2, FAM209A, CSNK1G2, PRF1,
CYTIP, UBAP1, SH2D1B, FURIN, ZNF316, CARD19, RALY, AP5Z1, ATXN1L, SQSTM1, AGGF1P3, CHMP4B, ZNF18, NOP53, ETS2, ARHGAP9, CXCR4, TMC6, JUN, EIF1, OR5K1, KDM5C, CDHR1, PRR7, CLIC3,
TAMALIN, ALG3P1, COX6A2, ARHGAP33, OSBPL5, PARP10, RP1-315G1.1, CXCL8, MYO1G, PTGDR, NADK, PTGER4, WASH5P, CCNL1, SYTL3, RASSF2, RPL31P63, HNRNPH1P3, ATF3, TBC1D10A, CTC-436P18.5, ICOSLG, TSSC4, MAP7D1, USF2,
LEMD2, CXCR6, TLE5, SIPA1, FAM53B, ULK1, ACAP3, CASZ1, AKAP17A, HDAC10, ASTL, PREX1, BTG2, AC009237.11, SLC75A1, RNF19B, IZUMO4, EIF4H, PKD1P1, H3-3B, MTND1P20, VIM, KLF16, PSTPIP1, HIP1R,
RAB5C, AC093162.5, SIGIRR, SRRM2, RAB35, RASGRP2, KDM2A, SPPL2B, FPGS, MOB2, LITAF, GTPBP1, AOAH, ATP2B1, ACTR1B, CRY2, KLF2, GMIP, CCDC88B, DUSP1, RP11-958N24.1, STX16-NPEPL1, AKNA, RASAL3, COX10,
TNK2, SYVN1, SETD3, IFFO2, CRYGA, CRTC2, RP11-1212A22.1, LTB4R2, NOTCH1, CCDC54, OGFR, DOK7, TUBGCP6, GFRA4, TSNARE1, TNFRSF18, NINJ1, INPPL1, PLK3, TAP1, ITGB2, ERF, TSPAN14, MYO9B, RP5-966M1.6
